Organism: Mus musculus
Source: miEAA, miRTarBase mature

microRNAs (1):
mmu-miR-210-3p

microRNA set: Il2ra
